Organism: Rattus norvegicus
Source: Alliance of Genome Resources disease annotations
Evidence codes: IEA electronic annotation

Associated genes (1):
- Cfi (complement factor I): implicated via orthology, IEA based on CFI (Hsa)

Disease: age related macular degeneration 13
An age related macular degeneration conferred by heterozygous mutation in the CFI gene on chromosome 4q25.
Identifier: DOID:0110025
Synonyms: ARMD13
Parent terms: is a age related macular degeneration
